atrioventricular canal development (GO:0036302)
Rattus norvegicus, miEAA, GO Annotations indirect mature

microRNAs (3):
- rno-miR-1-3p
- rno-miR-146a-5p
- rno-miR-29a-3p
